GO term: regulation of fatty acid metabolic process
Species: Caenorhabditis elegans
Database: Gene Ontology annotations
Description: Any process that modulates the frequency, rate or extent of the chemical reactions and pathways involving fatty acids.
Identifier: GO:0019217
Synonyms: regulation of fatty acid metabolism
Parent terms: is a regulation of ketone metabolic process; is a regulation of lipid metabolic process; is a regulation of small molecule metabolic process
Regulates: regulates fatty acid metabolic process
Child terms with annotated genes: regulation of fatty acid biosynthetic process (6); negative regulation of fatty acid metabolic process (3); positive regulation of fatty acid metabolic process (6); regulation of fatty acid oxidation (3); regulation of acyl-CoA biosynthetic process (1)
Aspect: biological process
Evidence codes: IMP mutant phenotype

Genes annotated directly (2):
- nhr-49 (NR LBD domain-containing protein;Nuclear hormone receptor family member nhr-49): involved in, IMP PMID:15719061
- mdt-15 (Mediator of RNA polymerase II transcription subunit 15): involved in, IMP PMID:16651656

Further genes annotated to more specific terms (11):
- kin-29 (Serine/threonine-protein kinase kin-29)
- hsf-1 (Heat shock transcription factor hsf-1)
- pdhk-2 (putative)
- bckd-1B (2-oxoisovalerate dehydrogenase subunit beta, mitochondrial)
- paqr-2 (Adiponectin receptor protein)
- paqr-1 (Adiponectin receptor protein 1;Progestin and adipoQ receptor-like protein 1)
- dbt-1 (Lipoamide acyltransferase component of branched-chain alpha-keto acid dehydrogenase complex, mitochondrial)
- nhr-80 (Nuclear hormone receptor family member nhr-80)
- adpr-1 (WD and tetratricopeptide repeats protein 1;WD_REPEATS_REGION domain-containing protein)
- mxl-3 (Protein mxl-3)
- R11D1.1 (WD_REPEATS_REGION domain-containing protein)
